Phenotype: ionic stress resistance: decreased (manganese(2+))
Species: Nakaseomyces glabratus CBS 138
Database: Candida Genome Database phenotype annotations
Parent terms: is a ionic stress resistance: decreased

Genes whose perturbation gives this phenotype (1):
- VPH2 (Vph2p): null, haploid, classical genetics PMID:30673768
